# phosphatidylethanolamine metabolic process

Organism: Drosophila melanogaster
Source: Gene Ontology annotations
Aspect: biological process
Evidence codes: IDA direct assay

The chemical reactions and pathways involving phosphatidylethanolamine, any of a class of glycerophospholipids in which a phosphatidyl group is esterified to the hydroxyl group of ethanolamine. It is a major structural phospholipid in mammalian systems. It tends to be more abundant than phosphatidylcholine in the internal membranes of the cell and is an abundant component of prokaryotic membranes.

Genes annotated directly (1):
- eas (easily shocked): involved in, IDA PMID:20379606

Further genes annotated to more specific terms (6):
Pisd, CG2201, Pect, bbc, CG7149, CG33116

Identifier: GO:0046337
Synonyms: phosphatidylethanolamine metabolism
Parent terms: is a glycerophospholipid metabolic process
Child terms with annotated genes: phosphatidylethanolamine biosynthetic process (7)
